16935118-Table1
Homo sapiens, Harmonizome dataset GeneSigDB Published Gene Signatures

Study: PMID:16935118
Link: http://genesigdb.org/genesigdb/signaturedetail.jsp?signatureId=16935118-Table1
Set type: PubMedID
Association: gene-PubMedID associations by PubMedID of publication reporting gene signature
Measurement: association by data aggregation

Genes (38):
AGER, DPYSL2, CRY2, IFI27, STXBP1, KRT6C, MUC1, NKX2-1, TP63, DIRAS3, JUN, PSMA3, KRT5, MFAP4, CACNA2D2, ALDH2, HLA-DMA, DLK1, CAPN1, CEACAM6, SSR4, CCND1, FCN3, STK17B, PRDX2,
RHOA, CHGB, TAGLN3, TMSB15A, IL32, PHLDA2, PTPRN, SCG2, PTTG1, UBE2C, SOX2, CLDN4, CLDN18
